Organism: Homo sapiens
Source: miEAA, GO Annotations indirect mature

microRNAs (21):
hsa-let-7b-5p, hsa-miR-1827, hsa-miR-1910-3p, hsa-miR-2467-3p, hsa-miR-3174, hsa-miR-342-5p, hsa-miR-3612, hsa-miR-377-5p, hsa-miR-4257, hsa-miR-455-3p, hsa-miR-4695-5p, hsa-miR-6086, hsa-miR-6499-3p, hsa-miR-650, hsa-miR-6511a-5p, hsa-miR-6516-5p, hsa-miR-665, hsa-miR-6832-5p, hsa-miR-6840-3p, hsa-miR-6869-5p, hsa-miR-98-5p

microRNA set: demethylation (GO:0070988)
